# abnormal rathke's pouch development

Organism: Mus musculus (genes given as human orthologs)
Source: Harmonizome dataset MPO Gene-Phenotype Associations
Set type: phenotype
Association: gene-phenotype associations from phenotyping studies of knockout mice
Measurement: association by various assays depending on phenotype

any anomaly in the formation of the pouch of ectoderm which grows out from the upper surface of the embryonic stomodeum and gives rise to the anterior and intermediate lobes of the pituitary gland (Mammalian Phenotype Ontology, MP_0013351)

Genes (10):
FGFR2 HESX1 ISL1 LHX3 LHX4 NKX2-1 NOG PITX2 SOX3 TCOF1

Link: http://www.informatics.jax.org/searches/Phat.cgi?id=MP:0013351
